# chemokine receptor binding

Organism: Bos taurus
Source: Gene Ontology annotations
Aspect: molecular function
Evidence codes: IBA biological aspect of ancestor; IEA electronic annotation

Binding to a chemokine receptor.

Genes annotated directly (1):
- S100A14 (S100 calcium binding protein A14): enables, IBA; IEA

Genes annotated directly: enables, IEA (7):
CCL17, CCL19, CCL2, CCL20, CCL5, CCRL2, CX3CL1

Further genes annotated to more specific terms (69):
A0A3Q1LIK8, A0A3Q1M0J5, A0A3Q1M914, A0A3Q1ME63, A0AAA9S2L4, A0AAF6YUG4, CCL1, CCL11, CCL14, CCL16, CCL21, CCL22, CCL24, CCL25, CCL26, CCL27, CCL28, CCL3, CCL4, CCL8, CNIH4, CX3CR1, CXCL10, CXCL11, CXCL12,
CXCL13, CXCL14, CXCL16, CXCL17, CXCL2, CXCL3, CXCL5, CXCL8, CXCL9, DEFB1, DEFB10, DEFB12, DEFB13, DEFB2, DEFB3, DEFB4A, DEFB5, DEFB6, DEFB7, EBD, G3MXI5, GPR15LG, GRO1, LAP, LOC100296670,
LOC100297044, LOC112442293, LOC112444617, LOC112444619, LOC132344086, LOC504773, LOC508666, LOC616364, LOC789175, MSMP, NARS1, O18815, P80343, PF4, PPBP, TAP, TFF2, XCL1, XCL2

Identifier: GO:0042379
Parent terms: is a G protein-coupled receptor binding; is a cytokine receptor binding
Child terms with annotated genes: chemokine activity (46); CX3C chemokine receptor binding (2); CXCR chemokine receptor binding (9); CCR chemokine receptor binding (44)
